# small vomeronasal organ

Organism: Mus musculus
Source: Mouse Genome Informatics, Mammalian Phenotype annotations of single-gene genotypes

reduced size of the tubular, crescent-sensory organ with a luminal epithelium that contains chemosensitive receptor cells with microvilli that are thought to detect pheromones and transmit signals to the remainder of the accessory olfactory system

Genes whose perturbation gives this phenotype (3):
- Dlx5 (distal-less homeobox 5): Dlx5<tm1Jlr>/Dlx5<tm1Jlr> PMID:12533617
- Fezf2 (Fez family zinc finger 2): Fezf2<tm1Skm>/Fezf2<tm1Skm> PMID:21452247
- Hesx1 (homeobox gene expressed in ES cells): Hesx1<tm1Icar>/Hesx1<tm1Icar> PMID:9620767

Identifier: MP:0013597
Synonyms: decreased Jacobson organ size; decreased Jacobson's organ size; decreased organon vomeronasale size; decreased organum vomeronasale size; decreased VNO size; decreased vomeronasal organ size
Parent terms: is a abnormal vomeronasal organ morphology
